regulation of phenotypic switching
Candida tropicalis MYA-3404, Gene Ontology annotations

Any process that modulates the frequency, rate or extent of phenotypic switching.

Identifier: GO:1900239
Parent terms: is a regulation of cellular process
Regulates: regulates phenotypic switching
Child terms with annotated genes: negative regulation of phenotypic switching (2); positive regulation of phenotypic switching (10)
Aspect: biological process
Evidence codes: IEA electronic annotation

Genes annotated directly: acts upstream of or within, IEA (22):
WOR4, YAF9, AHR1, HST3, OFR1, HIR1, RTT109, MSN4, TPK2, ESA1, HXK1, HDA1, WOR1, NCE103, CRZ2, TPK1, FGR3, CZF1, SWR1, RCA1, CYR1, CAC2

Further genes annotated to more specific terms (9):
- EFH1 (KilA-N domain-containing transcriptional regulator EFH1)
- FLO8 (Flo8p)
- OFI1 (Ofi1p)
- PDE2 (3',5'-cyclic-nucleotide phosphodiesterase)
- RAS1 (Ras family GTPase)
- RHO1 (Rho family GTPase)
- SAC7 (Sac7p)
- WOR2 (Zn(II)2Cys6 transcription factor WOR2)
- WOR3 (Wor3p)
